Gene set: 18245461-SuppTable2
Species: Homo sapiens
Database: Harmonizome dataset GeneSigDB Published Gene Signatures
Study: PMID:18245461
Link: http://genesigdb.org/genesigdb/signaturedetail.jsp?signatureId=18245461-SuppTable2
Set type: PubMedID
Association: gene-PubMedID associations by PubMedID of publication reporting gene signature
Measurement: association by data aggregation

Genes (19):
ACIN1, RAE1, EXOSC8, SF3A1, GRSF1, PA2G4, NXF1, GEMIN5, RNGTT, SLBP, DHX16, METTL1, COIL, PABPC1, CSTF1, PCMT1, PPIG, BOP1, FBL
